larval exit glial cell
Drosophila melanogaster, FlyBase phenotype annotations (phenotypic class, or the anatomical structure affected)

Any exit glial cell of the larva.

Identifier: FBbt:00001321
Synonyms: embryonic/larval exit glial cell
Parent terms: is a exit glial cell; is a embryonic/larval lateral glial cell; is a larval PNS glial cell

Genes whose perturbation gives this phenotype (1):
- gcm (glial cells missing): gcm<1> PMID:11277403
